hypersplenism
Homo sapiens, Rat Genome Database disease ontology annotations

Condition characterized by splenomegaly, some reduction in the number of circulating blood cells in the presence of a normal or hyperactive bone marrow, and the potential for reversal by splenectomy.

Identifier: DOID:6376
Synonyms: hypersplenia; splenic anemia; splenic anemias
Parent terms: is a splenic disease
Evidence codes: EXP inferred from experiment

Genes annotated directly (1):
- FAS (Fas cell surface death receptor): EXP from CTD PMID:15877736
